Organism: Homo sapiens
Source: Biocyc, Enrichment Map gene sets

Genes (1):
- COX10 (cytochrome c oxidase assembly factor heme A:farnesyltransferase COX10)

Pathway: heme a biosynthesis
Identifier: PWY-7856
